Relations of Homo sapiens NHLRC2 in curated interaction databases, through Pathway Commons

NHLRC2 interacts with A2ML1 (BioGRID) [PMID 31594818]; AAK1 (BioGRID) [PMID 30397336]; AARS1 (BioGRID) [PMID 35831314]; ACOT7 (BioGRID) [PMID 22863883]; ACSL3 (BioGRID) [PMID 31594818]; ADAM9 (BioGRID) [PMID 30397336]; AGAP3 (BioGRID) [PMID 30397336]; AGPS (BioGRID) [PMID 30397336]; AGR2 (BioGRID) [PMID 30575818]; AHCY (BioGRID) [PMID 31594818]; AIMP2 (BioGRID) [PMID 31594818]; AKAP13 (BioGRID) [PMID 30397336]; ALDH9A1 (BioGRID) [PMID 31594818]; ALDOC (BioGRID) [PMID 30397336]; ALK (BioGRID) [PMID 31594818]; ANKS1A (IntAct/BioGRID) [PMID 25814554]; ANXA4 (BioGRID) [PMID 31594818]; ANXA7 (BioGRID) [PMID 31594818]; AP1G1 (BioGRID) [PMID 35831314]; AP1S1 (BioGRID) [PMID 35831314]; APEH (BioGRID) [PMID 31594818]; APOBR (BioGRID) [PMID 30397336]; ARCN1 (BioGRID) [PMID 31594818]; ARFGEF1 (BioGRID) [PMID 31594818]; ARHGAP15 (BioGRID) [PMID 30397336].
NHLRC2 interacts with ARHGAP26 (BioGRID) [PMID 31594818]; ARHGAP35 (BioGRID) [PMID 30397336]; ARHGEF1 (BioGRID) [PMID 30397336]; ARL2 (BioGRID) [PMID 30397336]; ARPC1B (BioGRID) [PMID 30397336]; ASS1 (BioGRID) [PMID 22863883]; ATG3 (BioGRID) [PMID 22863883]; BAP1 (BioGRID) [PMID 35446349]; BCLAF1 (BioGRID) [PMID 31594818]; BLVRA (BioGRID) [PMID 30397336]; BPIFA1 (BioGRID) [PMID 31594818]; BPIFB1 (BioGRID) [PMID 31594818]; BTK (BioGRID) [PMID 30397336]; C3 (BioGRID) [PMID 31594818]; C4A (BioGRID) [PMID 31594818]; CAD (BioGRID) [PMID 30397336]; CALML3 (BioGRID) [PMID 31594818]; CAMK2G (BioGRID) [PMID 30397336]; CANX (BioGRID) [PMID 30397336]; CAPN1 (BioGRID) [PMID 31594818]; CCDC61 (BioGRID) [PMID 31594818]; CCNF (BioGRID) [PMID 36114006]; CEP131 (BioGRID) [PMID 31594818]; CEP290 (BioGRID) [PMID 31594818]; CEP72 (BioGRID) [PMID 31594818].
NHLRC2 interacts with CEP76 (IntAct/BioGRID) [PMID 25416956, 32296183]; CFTR (IntAct) [PMID 36012204]; CHMP2A (BioGRID) [PMID 31594818]; CHTOP (BioGRID) [PMID 30397336]; CNBP (BioGRID) [PMID 30397336]; CNDP2 (BioGRID) [PMID 30397336]; COPG1 (BioGRID) [PMID 31594818]; CPA4 (BioGRID) [PMID 31594818]; CPNE1 (BioGRID) [PMID 30397336]; CPNE3 (BioGRID) [PMID 30397336]; CRYAB (BioGRID) [PMID 31594818]; CRYBG1 (BioGRID) [PMID 30397336]; CRYBG3 (BioGRID) [PMID 30397336]; CSN1S1 (BioGRID) [PMID 31594818]; CSN2 (BioGRID) [PMID 31594818]; CSRP1 (BioGRID) [PMID 30397336]; CTSA (BioGRID) [PMID 31594818]; CTSB (BioGRID) [PMID 30397336]; CTSC (BioGRID) [PMID 30397336, 31594818]; CTSD (BioGRID) [PMID 30397336]; CTTNBP2NL (BioGRID) [PMID 31594818]; CYC1 (BioGRID) [PMID 31594818]; DEF6 (BioGRID) [PMID 30397336]; DHCR7 (BioGRID) [PMID 30397336]; DKKL1 (BioGRID) [PMID 33961781].
NHLRC2 interacts with DMKN (BioGRID) [PMID 31594818]; DNAJC7 (BioGRID) [PMID 31594818]; DNM1L (BioGRID) [PMID 31594818]; DOCK10 (BioGRID) [PMID 30397336]; DOCK11 (BioGRID) [PMID 30397336]; DPP3 (BioGRID) [PMID 22863883]; DPYSL2 (BioGRID) [PMID 31594818]; DSC2 (BioGRID) [PMID 31594818]; DUSP14 (BioGRID) [PMID 31594818]; DYNC1H1 (BioGRID) [PMID 30397336]; DYNLL1 (BioGRID) [PMID 31594818]; ECM1 (BioGRID) [PMID 31594818]; EDC4 (BioGRID) [PMID 31594818]; EGLN3 (BioGRID) [PMID 26972000]; EIF2AK2 (BioGRID) [PMID 30397336, 31594818]; EIF2S2 (BioGRID) [PMID 31594818]; EIF4G1 (BioGRID) [PMID 30397336]; EPPK1 (BioGRID) [PMID 31594818]; ERC1 (BioGRID) [PMID 26472760]; EVL (BioGRID) [PMID 30397336]; FAH (BioGRID) [PMID 30397336]; FAM83D (BioGRID) [PMID 31594818]; FAM98A (BioGRID) [PMID 30397336]; FERMT3 (BioGRID) [PMID 30397336]; FKBP4 (BioGRID) [PMID 35831314].
NHLRC2 interacts with FMC1 (BioGRID) [PMID 30397336]; FMNL1 (BioGRID) [PMID 30397336]; FRYL (BioGRID) [PMID 31594818]; G6PD (BioGRID) [PMID 30397336]; GANAB (BioGRID) [PMID 31594818]; GBA1 (BioGRID) [PMID 31594818]; GDI2 (BioGRID) [PMID 31594818]; GGH (BioGRID) [PMID 31594818]; GLO1 (BioGRID) [PMID 30397336]; GLRX (BioGRID) [PMID 31594818]; GLUD1 (BioGRID) [PMID 30397336]; GNAI2 (BioGRID) [PMID 30397336]; GOLGA8M (BioGRID) [PMID 30397336]; GOLGA8R (BioGRID) [PMID 30397336]; GOLPH3 (BioGRID) [PMID 35831314]; GPNMB (BioGRID) [PMID 30397336]; GSK3B (BioGRID) [PMID 30397336]; GSTP1 (BioGRID) [PMID 31594818]; HARS1 (BioGRID) [PMID 31594818]; HAUS1 (BioGRID) [PMID 31594818]; HAUS3 (BioGRID) [PMID 31594818]; HAUS4 (BioGRID) [PMID 31594818]; HCLS1 (BioGRID) [PMID 30397336]; HERC2 (BioGRID) [PMID 31594818]; HEXB (BioGRID) [PMID 30397336].
NHLRC2 interacts with HMMR (BioGRID) [PMID 31594818]; HNRNPF (BioGRID) [PMID 31594818]; HOMER1 (BioGRID) [PMID 31594818]; HOMER3 (BioGRID) [PMID 31594818]; HSD17B11 (BioGRID) [PMID 31594818]; HSD17B4 (BioGRID) [PMID 30397336]; HSPA1A (BioGRID) [PMID 30397336]; HSPA1B (BioGRID) [PMID 30397336]; HSPA2 (BioGRID) [PMID 31594818]; HSPA7 (BioGRID) [PMID 30397336]; HSPB1 (IntAct) [PMID 32814053]; HSPE1-MOB4 (BioGRID) [PMID 31594818]; HUWE1 (BioGRID) [PMID 30397336]; IAH1 (BioGRID) [PMID 35831314]; IDE (BioGRID) [PMID 31594818]; IL36G (BioGRID) [PMID 31594818]; ILF2 (BioGRID) [PMID 31594818]; IMPA2 (BioGRID) [PMID 31594818]; IQGAP1 (BioGRID) [PMID 30397336]; IRS2 (BioGRID) [PMID 30397336]; ITGAM (BioGRID) [PMID 30397336]; ITGAX (BioGRID) [PMID 30397336]; IVL (BioGRID) [PMID 31594818]; JPT2 (BioGRID) [PMID 30397336]; KEAP1 (BioGRID) [PMID 31594818].
NHLRC2 interacts with KIF14 (BioGRID) [PMID 31586073]; KIF1B (IntAct) [PMID 32814053]; KIF4A (BioGRID) [PMID 31594818]; KLHL13 (BioGRID) [PMID 31594818]; KPNB1 (BioGRID) [PMID 31594818]; KRT23 (BioGRID) [PMID 31594818]; KRT3 (BioGRID) [PMID 31594818]; KRT73 (BioGRID) [PMID 31594818]; KRT79 (BioGRID) [PMID 31594818]; KRT84 (BioGRID) [PMID 31594818]; KRT85 (BioGRID) [PMID 31594818]; KRT86 (BioGRID) [PMID 31594818]; LAMP1 (BioGRID) [PMID 31594818]; LCP2 (BioGRID) [PMID 30397336]; LEMD2 (BioGRID) [PMID 31594818]; LGALS3 (BioGRID) [PMID 31594818]; LIMD1 (BioGRID) [PMID 30397336]; LMAN1 (BioGRID) [PMID 30397336]; LRRC59 (BioGRID) [PMID 31594818]; LRRK2 (IntAct) [PMID 31046837]; LSP1 (BioGRID) [PMID 30397336]; LTA4H (BioGRID) [PMID 30397336]; LYPLAL1 (BioGRID) [PMID 30397336]; MACF1 (BioGRID) [PMID 30397336]; MAGOHB (BioGRID) [PMID 31594818].
NHLRC2 interacts with MAP2K3 (BioGRID) [PMID 30397336]; MCCC1 (BioGRID) [PMID 30397336]; MCM3 (BioGRID) [PMID 30397336]; MDP1 (BioGRID) [PMID 28675297]; MGST1 (BioGRID) [PMID 30397336]; MGST3 (BioGRID) [PMID 30397336]; MIB1 (BioGRID) [PMID 31594818]; MKRN2 (BioGRID) [PMID 30397336]; MNDA (BioGRID) [PMID 30397336]; MPP1 (BioGRID) [PMID 30397336]; MRPS7 (BioGRID) [PMID 31594818]; MRTFB (BioGRID) [PMID 30397336]; MSL2 (IntAct/BioGRID) [PMID 30021884]; MYL1 (BioGRID) [PMID 31594818]; MYO1E (BioGRID) [PMID 30397336]; MYO1F (BioGRID) [PMID 30397336]; MYO1G (BioGRID) [PMID 30397336]; MYO6 (BioGRID) [PMID 26344197]; MYO9B (BioGRID) [PMID 30397336]; NAGK (BioGRID) [PMID 31594818]; NCF4 (BioGRID) [PMID 30397336]; NCKAP1L (BioGRID) [PMID 30397336]; NF2 (BioGRID) [PMID 31594818]; NOP2 (BioGRID) [PMID 31594818]; NPEPL1 (BioGRID) [PMID 35831314].
NHLRC2 interacts with NPEPPS (BioGRID) [PMID 31594818]; NSF (BioGRID) [PMID 31594818]; NT5C2 (BioGRID) [PMID 30397336]; NTRK1 (BioGRID) [PMID 25921289]; NUDC (BioGRID) [PMID 31594818]; NUDT21 (BioGRID) [PMID 31594818]; NUMB (BioGRID) [PMID 30397336]; NUMBL (BioGRID) [PMID 30397336]; OFD1 (BioGRID) [PMID 31594818]; OLA1 (BioGRID) [PMID 30397336]; OTUB1 (BioGRID) [PMID 30397336]; OTUD6B (BioGRID) [PMID 35831314]; P4HA1 (BioGRID) [PMID 30397336]; P4HB (BioGRID) [PMID 31594818]; PAFAH1B1 (BioGRID) [PMID 30397336]; PAPSS1 (BioGRID) [PMID 30397336]; PARK7 (BioGRID) [PMID 31594818]; PCK2 (BioGRID) [PMID 30397336]; PDCD10 (BioGRID) [PMID 31594818]; PDIA3 (BioGRID) [PMID 31594818]; PEBP1 (BioGRID) [PMID 31594818]; PEPD (BioGRID) [PMID 22863883]; PFKL (BioGRID) [PMID 30397336]; PFN1 (BioGRID) [PMID 31594818]; PGK1 (BioGRID) [PMID 31594818].
NHLRC2 interacts with PGM2 (BioGRID) [PMID 31594818]; PHF6 (BioGRID) [PMID 30397336]; PHGDH (BioGRID) [PMID 31594818]; PIBF1 (BioGRID) [PMID 31594818]; PIGR (BioGRID) [PMID 31594818]; PIP5K1A (BioGRID) [PMID 30397336]; PLAUR (BioGRID) [PMID 30397336]; PLEK (BioGRID) [PMID 30397336]; PLEKHA2 (BioGRID) [PMID 30397336]; PLEKHF1 (BioGRID) [PMID 30397336]; PLOD1 (BioGRID) [PMID 30397336]; PNP (BioGRID) [PMID 31594818]; POF1B (BioGRID) [PMID 31594818]; PPIG (BioGRID) [PMID 30397336]; PPL (BioGRID) [PMID 31594818]; PPP2CA (BioGRID) [PMID 31594818]; PPP2R1A (BioGRID) [PMID 31594818]; PPP2R5A (BioGRID) [PMID 31594818]; PRAM1 (BioGRID) [PMID 30397336]; PRDX3 (BioGRID) [PMID 31594818]; PRDX6 (BioGRID) [PMID 31594818]; PREB (BioGRID) [PMID 31594818]; PRKAR2A (BioGRID) [PMID 31594818]; PRKCD (BioGRID) [PMID 30397336]; PRKN (BioGRID) [PMID 35509820].
NHLRC2 interacts with PRKRA (BioGRID) [PMID 31594818]; PRPF6 (BioGRID) [PMID 31594818]; PRPF8 (BioGRID) [PMID 31594818]; PSMA1 (BioGRID) [PMID 31594818]; PSMA3 (BioGRID) [PMID 31594818]; PSMA5 (BioGRID) [PMID 31594818]; PSMA6 (BioGRID) [PMID 31594818]; PSMA7 (BioGRID) [PMID 31594818]; PSMB1 (BioGRID) [PMID 31594818]; PSMB4 (BioGRID) [PMID 31594818]; PSMB6 (BioGRID) [PMID 31594818]; PSMB8 (BioGRID) [PMID 30397336]; PSMD10 (BioGRID) [PMID 31594818]; PSMD2 (BioGRID) [PMID 31594818]; PTBP1 (BioGRID) [PMID 31594818]; PTEN (BioGRID) [PMID 31594818]; PYGL (BioGRID) [PMID 30397336]; RAB14 (BioGRID) [PMID 31594818]; RAB27A (BioGRID) [PMID 30397336, 31594818]; RAB32 (BioGRID) [PMID 31594818]; RAB7A (BioGRID) [PMID 31594818]; RAC2 (BioGRID) [PMID 30397336]; RALY (BioGRID) [PMID 31594818]; RAN (BioGRID) [PMID 31594818]; RASGRP2 (BioGRID) [PMID 31594818].
NHLRC2 interacts with RASSF2 (BioGRID) [PMID 30397336]; RB1 (BioGRID) [PMID 35831314]; RCSD1 (BioGRID) [PMID 31594818]; RHOG (BioGRID) [PMID 30397336]; RIPK1 (BioGRID) [PMID 30397336]; RNF11 (IntAct) [PMID 32814053]; RNH1 (BioGRID) [PMID 30397336]; RNPEP (BioGRID) [PMID 30397336]; RPL17 (BioGRID) [PMID 30397336]; RPL35 (BioGRID) [PMID 30397336]; RPTOR (BioGRID) [PMID 30397336]; RRBP1 (BioGRID) [PMID 31594818]; RSRC1 (BioGRID) [PMID 30397336]; RUNX3 (BioGRID) [PMID 30397336]; S100A11 (BioGRID) [PMID 31594818]; SAFB2 (BioGRID) [PMID 31594818]; SARS1 (BioGRID) [PMID 30397336]; SCLT1 (BioGRID) [PMID 31594818]; SEC13 (BioGRID) [PMID 31594818]; SERPINA12 (BioGRID) [PMID 31594818]; SERPINB5 (BioGRID) [PMID 31594818]; SF3B2 (BioGRID) [PMID 31594818]; SF3B3 (BioGRID) [PMID 31594818]; SH3KBP1 (BioGRID) [PMID 30397336]; SLC25A11 (BioGRID) [PMID 31594818].
NHLRC2 interacts with SLC25A12 (BioGRID) [PMID 30397336]; SLC25A19 (BioGRID) [PMID 31594818]; SMC2 (BioGRID) [PMID 31594818]; SNAP29 (BioGRID) [PMID 31594818]; SNRPD2 (BioGRID) [PMID 31594818]; SNRPD3 (BioGRID) [PMID 31594818]; SNX5 (BioGRID) [PMID 30397336]; SORD (BioGRID) [PMID 30397336]; SPRR1A (BioGRID) [PMID 31594818]; SPRTN (BioGRID) [PMID 33567341]; SPTBN4 (BioGRID) [PMID 31594818]; SQOR (BioGRID) [PMID 30397336]; SRI (BioGRID) [PMID 31594818]; SRM (BioGRID) [PMID 30397336]; SRRM2 (BioGRID) [PMID 31594818]; SRSF2 (BioGRID) [PMID 33961781]; SRSF3 (BioGRID) [PMID 31594818]; STAU2 (BioGRID) [PMID 31594818]; STIP1 (BioGRID) [PMID 30397336]; STRAP (BioGRID) [PMID 30397336]; STRIP1 (BioGRID) [PMID 31594818]; STRN3 (BioGRID) [PMID 31594818]; SUN2 (BioGRID) [PMID 31594818]; SYK (BioGRID) [PMID 30397336]; SYNCRIP (BioGRID) [PMID 31594818].
NHLRC2 interacts with TAFA3 (IntAct/BioGRID) [PMID 28514442, 33961781]; TARDBP (BioGRID) [PMID 35831314]; TBC1D15 (BioGRID) [PMID 31594818]; TBK1 (BioGRID) [PMID 30397336]; TBL2 (BioGRID) [PMID 30397336]; TBXAS1 (BioGRID) [PMID 30397336]; TCOF1 (BioGRID) [PMID 31594818]; TEKT5 (IntAct/BioGRID) [PMID 32296183]; TFEB (BioGRID) [PMID 30397336]; TGM5 (BioGRID) [PMID 31594818]; TKFC (BioGRID) [PMID 22863883]; TKT (BioGRID) [PMID 30397336, 31594818]; TLN1 (BioGRID) [PMID 31594818]; TNFAIP8 (BioGRID) [PMID 22863883]; TNPO1 (BioGRID) [PMID 31594818]; TP53 (BioGRID) [PMID 32807901]; TPI1 (BioGRID) [PMID 31594818]; TPP1 (BioGRID) [PMID 31594818]; TRA2B (BioGRID) [PMID 31594818]; TRIM29 (BioGRID) [PMID 31594818]; TRIM67 (BioGRID) [PMID 36215168]; TRMT1 (BioGRID) [PMID 35831314]; TSR1 (BioGRID) [PMID 31594818]; TTC1 (BioGRID) [PMID 30397336]; TUBB4A (BioGRID) [PMID 31594818].
NHLRC2 interacts with TWF2 (BioGRID) [PMID 30397336]; TXLNA (BioGRID) [PMID 31594818]; TYMP (BioGRID) [PMID 31594818]; UBR4 (BioGRID) [PMID 30397336]; UGGT1 (BioGRID) [PMID 30397336]; VAC14 (BioGRID) [PMID 31594818]; VAMP8 (BioGRID) [PMID 31594818]; VASP (BioGRID) [PMID 30397336]; VCL (BioGRID) [PMID 31594818]; VIM (BioGRID) [PMID 31594818]; VIRMA (BioGRID) [PMID 29507755]; VPS26A (BioGRID) [PMID 30397336, 31594818]; VPS26C (BioGRID) [PMID 30397336]; VWA5A (BioGRID) [PMID 30397336]; WDR7 (BioGRID) [PMID 30397336]; WIPF1 (BioGRID) [PMID 30397336]; YOD1 (BioGRID) [PMID 31594818]; ZBTB3 (BioGRID) [PMID 33961781]; ZNF451 (BioGRID) [PMID 31594818]; ZRANB1 (BioGRID) [PMID 35944360]; ZYX (BioGRID) [PMID 31594818].